Organism: Mus musculus
Source: PathWhiz, Enrichment Map gene sets
Note: members projected from human orthologs

Genes (40):
Tpm2, Prkaca, Prkar1a, Kcna5, Atp1b2, Cacna2d2, Atp1b1, Kcnj8, Kcne2, Kcnj3, Kcnq1, Atp1a1, Atp1b3, Kcnj5, Cacnb1, Scn5a, Kcne1, Atp1a2, Atp2a2, Sntb1, Kcnk1, Cacna1g, Hcn4, Kcnj11, Cacna1h,
Abcc8, Cacna1c, Dlg1, Slc8a1, Adrb1, Kcnj2, Kcnh2, Snta1, Kcnj4, Sntb2, Kcnd3, Ryr2, Atp1a3, Chrm2, Abcc9

Pathway: Practolol Action Pathway
Identifier: PW000646
